Organism: Sus scrofa
Source: Gene Ontology annotations
Aspect: biological process
Evidence codes: IEA electronic annotation

Genes annotated directly (1):
- FNTB (farnesyltransferase, CAAX box, beta): involved in, IEA

Further genes annotated to more specific terms (1):
RABGGTA

GO term: prenylation
The covalent attachment of a prenyl group to a molecule; geranyl, farnesyl, or geranylgeranyl groups may be added.
Identifier: GO:0097354
Parent terms: is a metabolic process
Child terms with annotated genes: protein prenylation (1)
